Organism: Candida albicans SC5314
Source: Gene Ontology annotations
Aspect: molecular function
Evidence codes: IBA biological aspect of ancestor; IGI genetic interaction

Genes annotated directly (5):
- DLH1 (recombinase): enables, IBA
- RAD51 (recombinase): enables, IBA
- RAT1 (ssRNA exonuclease): enables, IGI with SGD:S000003141 PMID:15183877
- KEM1 (chromatin-binding exonuclease): enables, IGI with SGD:S000003141 PMID:15183877
- RAD57 (putative DNA-dependent ATPase): enables, IBA

GO term: DNA strand exchange activity
Catalysis of the identification and base-pairing of homologous sequences between single-stranded DNA and double-stranded DNA.
Identifier: GO:0000150
Synonyms: recombinase activity
Parent terms: is a catalytic activity, acting on DNA
